Organism: Homo sapiens
Source: ChEA3, ARCHS4 co-expression library
Content: the 300 genes whose expression follows the factor's most closely across public RNA-seq samples

Co-expressed genes (300):
GATA1 BLVRB KEL TFR2 ANK1 EPB42 RHAG HMBS NFE2 HBG2 AHSP TRIM10 KCNH2 FECH SPTA1 SPTB GYPA HEMGN OSBP2 SMIM1 TAL1 PKLR UROD ABCB10 RHCE
ERFE UBAC1 ERMAP ALAD CAT EPOR HBD CPOX TSPO2 ICAM4 FAM178B GYPB HBG1 TLCD4 TFRC SLC25A37 GFI1B SLC39A3 LYL1 PRDX2 FAM117A XK SLC4A1 HBQ1 RFESD
HBM CR1L GYPC MINPP1 TMCC2 CA1 FBXO7 ALAS2 STRADB PIM1 TESC LMO2 MPP1 TFDP1 RIPOR3 GYPE CNRIP1 EIF2AK1 MIMS2 YPEL4 MFSD2B TRAK2 GLRX5 SPN XPO7
GMPR FHDC1 RBM38 HBA1 UROS BMP2K PNMT E2F2 NATD1 DNAJC9 SLC6A9 HBB PRSS57 PIGQ DUT CBFA2T3 DMTN HMGB2 E2F4 TMEM14C RNF123 SLX1A EMID1 HK1 NMNAT3
NUDT4 RAB3IL1 SLC38A5 STK11 LDB1 SLC25A39 NME4 OR2W3 GATA2 RILP LXN NARF ANKLE1 SLFN14 DCAF11 RAD23A RHD P2RX1 HBA2 TANGO2 BPGM TMEM14B TALDO1 TTLL12 POLD1
ZFPM1 EPB41 PPOX CTNNBL1 ACSS1 HBZ RNF130 RANBP10 IDH2 NUDT4B NUDT4P2 PAQR9 H1-3 DDI2 SMIM10 DHRS13 AMMECR1 TSPAN32 HPS1 STAT5A GBGT1 HAGH HTRA2 MAN2A2 BSG
UCP2 MCM5 BTK ITGA2B SIAH2 H1-0 SLC22A4 MPST FXN BTNL10P SNCA PIP5K1B MARCHF8 GUCD1 SLC43A1 ASH2L NCOA4 TSPAN17 CYTL1 SLC40A1 PHOSPHO1 ST6GALNAC4 ATP5IF1 H2AC17 PPT2
MYL4 SACK1D E2F8 LPCAT3 YOD1 SLC25A6 MBOAT2 HBBP1 LBR THOC6 RMI2 USP15 NPW RCL1 TRIM58 CMAS SELENBP1 SLC43A3 SLC29A1 NHLRC1 KMT5A H2BC3 KAT2B TYMS FEN1
HIRA NPRL3 GFUS YIF1B FERMT3 ABCB10P4 UNC13D MYB PICALM MPC2 MED25 SLC22A16 CHPT1 CDC45 FARSA PRSS21 GTPBP2 NAA80 ECH1 FOXO3 MIGA2 DPM2 H3C2 SHARPIN CENPU
HNRNPAB GPR146 YDJC BCL2L1 KLF3 NAPRT ANP32B SPATA9 IFRD2 CCNA2 MAF1 ABCB6 PRAME RAVER1 CD36 RCCD1 NR1H2 APOBEC3C ADD2 HSD17B8 MFNG EGFL7 HEBP1 ST8SIA6 DNPH1
RNF10 PXMP2 RPIA RUVBL2 DNAJA4 DUS3L MCM7 S1PR4 MYC NHLRC4 CD82 FLOT2 PSMG1 DCAF12 SLC25A15 ASCC2 CREG1 SLC25A21 RNF5 WDR81 MACROD1 SLBP EHBP1L1 ABCA7 LIG1
H1-2 ANKRD27 C1QBP MIF UBB TPGS2 CNPPD1 LPIN2 KLF13 RNPS1 OAZ1 BLVRA R3HDM4 KCNN4 PYCR2 HJURP PSMF1 CPEB4 MFHAS1 CLIC2 RUMY4 AP2A1 THOC3 REXO2 FAXDC2

Transcription factor: KLF1 (KLF transcription factor 1)
